GO term: polysaccharide binding
Species: Sus scrofa
Database: Gene Ontology annotations
Description: Binding to a polysaccharide, a polymer of many (typically more than 10) monosaccharide residues linked glycosidically.
Identifier: GO:0030247
Parent terms: is a carbohydrate binding
Child terms with annotated genes: (1->3)-beta-D-glucan binding (2); mannan binding (1); glycogen binding (9); starch binding (3)
Aspect: molecular function
Evidence codes: IBA biological aspect of ancestor; IEA electronic annotation

Genes annotated directly (1):
- CLEC18 (C-type lectin domain containing 18): enables, IBA

Genes annotated directly: enables, IEA (7):
- ENPP2 (ectonucleotide pyrophosphatase/phosphodiesterase 2)
- AGL (amylo-alpha-1, 6-glucosidase, 4-alpha-glucanotransferase)
- VTN (vitronectin)
- EPM2A (EPM2A glucan phosphatase, laforin)
- ENDOU (endonuclease, poly(U) specific)
- ENPP1 (ectonucleotide pyrophosphatase/phosphodiesterase 1)
- A0A4X1TT69

Further genes annotated to more specific terms (12):
- CLEC7A (C-type lectin domain containing 7A)
- FCN2 (ficolin 2)
- GPCPD1 (glycerophosphocholine phosphodiesterase 1)
- PPP1R3A (protein phosphatase 1 regulatory subunit 3A)
- PPP1R3B (protein phosphatase 1 regulatory subunit 3B)
- PPP1R3C (protein phosphatase 1 regulatory subunit 3C)
- PPP1R3D (protein phosphatase 1 regulatory subunit 3D)
- PPP1R3E (protein phosphatase 1 regulatory subunit 3E)
- PPP1R3F (protein phosphatase 1 regulatory subunit 3F)
- PPP1R3G (protein phosphatase 1 regulatory subunit 3G)
- PTX3 (pentraxin 3)
- STBD1 (starch binding domain 1)
